# positive regulation of phospholipid translocation (GO:0061092)

Organism: Homo sapiens
Source: miEAA, GO Annotations indirect mature

microRNAs (64):
- hsa-miR-190a-3p
- hsa-miR-193b-3p
- hsa-miR-548g-3p
- hsa-miR-4735-5p
- hsa-miR-519c-3p
- hsa-miR-548av-3p
- hsa-miR-656-3p
- hsa-miR-5011-5p
- hsa-miR-7705
- hsa-miR-130a-3p
- hsa-miR-548n
- hsa-miR-4282
- hsa-miR-3144-3p
- hsa-miR-32-3p
- hsa-miR-27a-3p
- hsa-miR-100-5p
- hsa-miR-6875-5p
- hsa-miR-7845-5p
- hsa-miR-3936
- hsa-miR-3152-3p
- hsa-miR-182-3p
- hsa-miR-301a-3p
- hsa-miR-129-5p
- hsa-miR-99b-5p
- hsa-miR-3126-5p
- hsa-miR-26b-5p
- hsa-miR-215-5p
- hsa-miR-4671-3p
- hsa-miR-4775
- hsa-miR-383-5p
- hsa-miR-4696
- hsa-miR-193a-3p
- hsa-miR-4473
- hsa-miR-192-5p
- hsa-miR-6793-3p
- hsa-miR-302c-3p
- hsa-miR-181c-5p
- hsa-miR-3666
- hsa-miR-6873-5p
- hsa-miR-520f-3p
- hsa-miR-26a-5p
- hsa-miR-4799-5p
- hsa-miR-454-3p
- hsa-miR-5694
- hsa-miR-4480
- hsa-miR-3713
- hsa-miR-5011-3p
- hsa-miR-519b-3p
- hsa-miR-136-5p
- hsa-miR-128-3p
- hsa-miR-122b-5p
- hsa-miR-548l
- hsa-miR-130b-3p
- hsa-miR-301b-3p
- hsa-miR-181b-5p
- hsa-miR-4295
- hsa-miR-512-3p
- hsa-miR-181a-5p
- hsa-miR-28-3p
- hsa-miR-99a-5p
- hsa-miR-181d-5p
- hsa-miR-519a-3p
- hsa-miR-877-5p
- hsa-miR-590-3p
